Organism: Homo sapiens
Source: Harmonizome dataset TargetScan Predicted Nonconserved microRNA Targets
Set type: microRNA
Association: target gene-microRNA associations predicted using nonconserved miRNA seed sequences
Measurement: association by computational motif search

Genes (415):
SPAG6, KRT38, BCHE, LHFPL1, CPB2, LIN9, C5orf24, MISP, SIGLEC12, TMSB4Y, MTSS1, ERAP2, LGSN, CABS1, VDAC2, SMC5, DENND1B, DPYS, DESI2, ATM, PLA2G7, ITCH, PRSS58, ZNF492, PDCD6,
BCAR3, GBP5, TGS1, LAMP3, EFEMP1, DNAJB4, BBS7, ZMYM1, CDCA4, KLK9, TTC13, TTLL13, KATNAL1, HDAC9, POLD3, OPCML, ANKLE1, ARSJ, KLHL1, RCN2, MYF5, ADIPOQ, CD209, WDR41, TWIST1,
HSD17B11, C16orf78, TOR1AIP2, EZR, SLC30A6, WNT8B, FAM229B, PLCL1, ARHGEF35, SAMD8, DDI1, UGT1A6, MAGOHB, XRCC5, UGT1A9, UGT1A1, C5orf47, FAM199X, UGT1A3, VEPH1, MPZL2, UGT1A8, CAMK2A, UGT1A5, SPINT2,
SLC9A4, TPM3, UGT1A4, UGT1A7, ULBP2, FRRS1, ERH, TMED7, ZNF283, UGT1A10, APOL3, FAM169A, SLC5A5, PRLHR, CAMSAP2, CLUL1, TBC1D23, PDZD9, NANOG, TAPT1, NEU1, RASL11B, FAM114A2, THRSP, ARSI,
CERS3, PKM, NUBPL, TDRKH, DNAJB1, SERPINB5, PIGM, LHFPL6, SEPTIN8, VPS13C, LRRFIP2, HCN3, ZNF546, PCDH11X, MS4A3, HNMT, RUBCNL, DCUN1D2, MTREX, ZNF26, ZIK1, PROSER2, PCDH11Y, FAXDC2, FGF7,
IFNLR1, C1orf56, FBXO47, KDM1B, FAM217B, PIGB, LRRC27, ANKRD1, GPAT3, HAUS2, ZNF780A, CRISPLD2, OSMR, USP45, NCBP3, UBE3A, DICER1, TMEM220, GAB2, FNDC7, BACH1, OIP5, NF2, OGG1, ZKSCAN5,
PDC, CBLN2, DTWD1, MAP1A, CIRSR, CELF4, C6orf120, CRYAA, RUNDC3B, PPDPFL, PRKX, TARDBP, MLF1, GOLGA6A, ERBB3, TBC1D12, FSHB, PDGFD, MUC7, PCMTD1, CRYBG1, PCDHB15, GOLGA6D, UBQLN2, GOLGA6C,
POGLUT1, GOLGA6B, PRPF38B, ACSM5, TBC1D30, OTOR, IPO5, NSD2, IL27, KCNA4, UGT2B4, FLT1, RDH11, GBP3, CIPC, PPP4R2, TRIM8, BTBD10, SLC25A36, SEC14L1, TRIM2, CEP85L, DAAM2, ZNF302, HNRNPF,
LARP1B, TERF2IP, SLC35D1, TMEM45B, CCNY, TM9SF1, ZNHIT6, TK2, PLCXD2, CHRNA3, FBXO34, LMF2, ARK2N, HDAC2, CREB5, DNAJC6, KATNBL1, ZNF609, STX3, CNIH1, HMGN2, LZTFL1, GOLGA8B, SDR42E1, RO60,
CDIN1, DCAF4L1, ZNF284, FXYD3, MED31, ZNF41, MYO1B, ELL3, CHORDC1, NEGR1, DNAJC24, SESN1, MAP3K9, CD44, ANKRD33B, CTCFL, TNPO3, TXNDC17, ZNF92, CMYA5, SULT4A1, DCUN1D4, XXYLT1, DUSP14, EXOC3,
HPS1, HAO1, TBX3, NECTIN4, TOB1, UACA, PPM1G, POU2F1, PELI1, WFDC13, PKDREJ, PLEKHH1, AEBP2, PKIA, NEDD1, WASHC4, CNKSR2, RPL37, RNLS, EPB41L4A, SCN9A, ATP6V1C2, BICRAL, KLHL15, MAGEC1,
CD28, ZNF75D, PMF1, NEUROD1, PFKFB1, ITGB1, DCTN6, HECW2, MMS22L, RAD1, CD80, PRR5L, GAB3, KRT40, PAQR3, IL22, FKBP5, NFYA, NFIA, VASP, PLEKHF2, CHRNA5, TRAPPC3, ZNF592, PTDSS1,
RMDN1, PPM1K, SEMA3D, SCML1, KLHL12, COA7, NRSN2, DLD, GPR155, TCEAL5, TAF5L, ZNF805, TTC39B, MTERF1, RASSF5, STRN, SBNO1, ZNF566, PARP11, MRAP2, TTBK2, EFHC1, TOR2A, DNAJC18, CERT1,
RGS18, EXOC5, RYR2, DIMT1, PROX1, GCNT3, YPEL4, YWHAZ, C9orf72, KCTD3, USP10, SNRNP48, ACTG1, QSER1, IGSF3, G3BP1, CD164, LRP6, MYCL, FAM13B, KIAA0408, CSRNP2, RGS20, BCL11A, NCOA1,
ZNF333, MESP2, SHCBP1, DMAC1, TMEM68, MTCL3, ANXA5, HILPDA, SLC6A1, CTNND1, RBM23, ELOVL2, ZNF780B, SRSF7, KMT2C, MSL1, OSBPL11, NAP1L2, PLEKHG7, SFXN2, MLX, STAU2, ZFP37, DIRAS3, SUCO,
SLC5A1, PDK1, VCAN, CHRNA1, ZNF677, NUP98, DSP, NSUN4, LUZP1, NUS1, LRRC59, ZNF81, SLAIN2, SLC25A53, TRDMT1, PPP1R14D, TSNAX, TRPC6, ERICH4, TMEM43, PAICS, CFAP90, ATF7IP2, NFATC1, CRNKL1,
ARHGAP12, CDR2, SCN3A, CPLX4, SLC4A11, IFIT2, UNC80, TPRG1L, EIF5A, ACSL4, ZNF83, ZSCAN25, CA2, NR2F2, XBP1

Gene set: hsa-miR-4509
Link: http://www.targetscan.org/cgi-bin/targetscan/vert_70/targetscan.cgi?mirg=hsa-miR-4509
